Organism: Homo sapiens
Source: ChEA3 tissue library, adipose
Content: genes co-expressed with the factor in samples of this tissue

Co-expressed genes (300):
SLC16A1, FBXO33, FBXO21, THAP2, MEIS1, CHIC2, KBTBD7, PCDHGA10, ROR1, MIMS1, TRIM59, HSPA1B, DR1, SCRG1, UBE2W, SEZ6L2, BMPR1B, SERAC1, ACSL3, SLC41A2, PCDH18, HOXA5, EIF4EP2, RPGRIP1L, CMB9-22P13.1,
TBC1D7, RAB23, METTL9, SAMD12, SLC30A7, B4GALT1, AMMECR1, TAF13, ZNF284, PDK1, WDR36, CPEB1, RDH11, KIF3B, CHI3L2, CEP97, GDE1, ZNF317, ZNF625, METTL2A, TIMM29, GPATCH2, MEMO1, MIR1915HG, DPF3,
CNOT9, INPP5F, PTGIR, MMACHC, NTNG1, PTPRK, FGD1, HS3ST3B1, PTS, RBM24, OSBPL6, BICC1, GDF11, EMX2, RNF39, ZNF280B, INTS6, ZNF786, WDR43, OPRK1, STRIP2, LSM11, ERCC4, FANK1, FAM234B,
CFAP157, FAM110B, PGBD4, DSEL, HNF1B, PPIL6, ACVR2A, BPNT1, BROX, HSD17B12, PANK3, ZNF268, RBBP5, COA6, ZNF578, MIA2, ZSCAN31, FGF18, CCDC117, PITX1, TMTC3, AKAP3, LNPK, RPS27L, ZNF527,
TNFSF4, RSRC1, SNAPC3, RTL10, BCDIN3D, PCDHB9, ZDHHC2, RNASEH1, ZSWIM1, KCNJ3, DCLRE1C, ZNF414, CHIA, SPATA4, LRRC4C, CDIN1, RP11-43P5.1, MRPS23, SLC26A4, AC091493.1, SHISA2, CELF5, SMPDL3A, GBP1P1, CYCSP35,
SDC3, SLC60A2P1, ELAVL3, GPR85, MFAP3L, ARID3A, PPM1N, DPY19L2P3, RPGRIP1, PCDHB1, UBTFL9, ZNF570, ZNF688, CTD-2062F14.2, ZNF66, FGF8, TIMM50, GJD2, RNASEH2B, PYGO1, RP11-473P24.2, GPR35, NMD3, IRF2BPL, RP11-628J14.1,
LANCL3, PCNX2, SKIDA1, PRRT2, RPS3AP46, STAG2, KLHL7, SHOX, ZNF836, RP4-569D19.5, CTD-2369P2.10, B3GAT2, MS4A10, CACNA1A, HMGN1P14, MARVELD3, RPS2P45, SYCP3, KIAA1210, CELF4, PPP3CA, SRCIN1, SLITRK5, MED19, BAP1,
RDH10, CDKL1, TTC39C, PCDH7, KCNMB4, SLC25A48, RP11-93O17.2, SPATA17, RP11-334E6.2, CNKSR2, BTBD9, CNNM2, EIF5A2, MYOG, TRIM2, DPP6, BNIP3P1, PAX5, CRIPT, H4C15, PAK3, RIPPLY3, CARMIL1, DDX52, MYO15A,
WNT3, ARHGAP44, MARVELD2, SLX4IP, ALG14, ZNF286B, HOMER1, RP11-350G24.2, STK31, RAD51C, PRKAA2, GPM6A, EFR3B, ADH6, SYT12, ZNF70, NCALD, RP11-38O23.4, MAEA, LRRC37A, GRM3, LLNLF-187D8.1, RP11-480O10.2, SLC35D1, RND2,
ZNF546, PIGX, CDC42SE1, RAP2C, EEF1A1P11, ZNF285, TRIM72, PSMC1P10, CD47, EMC10, AMFR, SLC36A2, SHROOM1, PMPCA, SYT14, TOX4, FADS1, DOK6, MYO3B, KXD1, MAFF, DNMT3A, FTH1P7, TKFC, FBXL17,
LIN7C, RP11-756P10.3, GCNT4, PRUNE2, RAD52, AFMID, CHIAP2, CSPG5, SUZ12P1, ETFBKMT, ANK3, CCR4, ASB15, GXYLT2, GRIN2A, TIAL1, HACE1, RP5-994D16.11, SIX4, GDPGP1, RP11-467L13.5, CPNE5, AGBL2, RPS6KA6, CDH7,
AC069368.3, ZNF100, STXBP4, ZNF652, SLC15A1, DSTYK, PLA2G3, ARL4A, SESN3, MAPK6, GINS4, SENP2, HSP90AB7P, CTSLP2, VRK3, ZNF48, AC000367.1, BAG2, RP11-553P9.1, DCUN1D3, CD3G, AC073055.2, ZNF568, PFKFB2, PPIAL4G

Transcription factor: SOX4 (SRY-box transcription factor 4)
